Organism: Rattus norvegicus
Source: Alliance of Genome Resources disease annotations
Evidence codes: IEA electronic annotation

Associated genes (1):
- Kmt2d (lysine methyltransferase 2D): marker via orthology, IEA based on KMT2D (Hsa)

Disease: gastrointestinal lymphoma
Identifier: DOID:903
Parent terms: is a lymphoma; is a gastrointestinal system cancer
